# GO0016705 oxidoreductase activity acting on paired donors with incorporation or reduction of molecular oxygen

Organism: Homo sapiens
Source: miEAA, miRWalk GO mature

microRNAs (12):
hsa-miR-1-3p, hsa-miR-192-5p, hsa-miR-19b-3p, hsa-miR-92a-3p, hsa-miR-34a-5p, hsa-miR-24-3p, hsa-miR-155-5p, hsa-miR-215-5p, hsa-let-7a-5p, hsa-miR-21-5p, hsa-miR-375-3p, hsa-miR-335-5p
